PMC12464728-HSR2-8-e71283-s008.pdf-363-ZNF395_ZNF395
Homo sapiens, Harmonizome dataset Rummagene Transcription Factor Associations 2026

Study: PMC12464728
Set type: transcription factor
Association: gene-transcription factor associations from automated text-mining of biomedical literature
Measurement: association by text-mining

Genes (45):
- MBD3 (methyl-CpG binding domain protein 3)
- ZNF236 (zinc finger protein 236)
- ZFP37 (ZFP37 zinc finger protein)
- ZNF613 (zinc finger protein 613)
- ZNF35 (zinc finger protein 35)
- ZNF425 (zinc finger protein 425)
- ZNF133 (zinc finger protein 133)
- MSGN1 (mesogenin 1)
- RFX8 (regulatory factor X8)
- ZNF134 (zinc finger protein 134)
- ZNF304 (zinc finger protein 304)
- HES3 (hes family bHLH transcription factor 3)
- SOX18 (SRY-box transcription factor 18)
- ZIC3 (Zic family zinc finger 3)
- FOXQ1 (forkhead box Q1)
- ZNF540 (zinc finger protein 540)
- ZNF19 (zinc finger protein 19)
- HSFY1 (heat shock transcription factor Y-linked 1)
- ZNF773 (zinc finger protein 773)
- ZNF474 (zinc finger protein 474)
- JRK (Jrk helix-turn-helix protein)
- SREBF1 (sterol regulatory element binding transcription factor 1)
- HOXC9 (homeobox C9)
- ZFP28 (ZFP28 zinc finger protein)
- E2F1 (E2F transcription factor 1)
- DZIP1 (DAZ interacting zinc finger protein 1)
- ZKSCAN3 (zinc finger with KRAB and SCAN domains 3)
- PAX3 (paired box 3)
- NFX1 (nuclear transcription factor, X-box binding 1)
- ZNF534 (zinc finger protein 534)
- POU5F1B (POU class 5 homeobox 1B)
- ZIC4 (Zic family zinc finger 4)
- ZNF626 (zinc finger protein 626)
- SKIL (SKI like proto-oncogene)
- LCORL (ligand dependent nuclear receptor corepressor like)
- IRX4 (iroquois homeobox 4)
- RBAK (RB associated KRAB zinc finger)
- ZKSCAN2 (zinc finger with KRAB and SCAN domains 2)
- OVOL2 (ovo like zinc finger 2)
- RORC (RAR related orphan receptor C)
- ZNF790 (zinc finger protein 790)
- NFE2L1 (NFE2 like bZIP transcription factor 1)
- ZNF317 (zinc finger protein 317)
- XBP1 (X-box binding protein 1)
- PAX6 (paired box 6)
